Organism: Bos taurus
Source: Gene Ontology annotations
Aspect: biological process
Evidence codes: IEA electronic annotation

Genes annotated directly (1):
- SLC39A8 (solute carrier family 39 member 8): involved in, IEA

GO term: mitochondrial manganese ion transmembrane transport
The process in which a manganese ion is transported across a mitochondrial membrane, into or out of the mitochondrion.
Identifier: GO:1990540
Parent terms: is a manganese ion transmembrane transport
